# distended urinary bladder

Organism: Mus musculus
Source: Mouse Genome Informatics, Mammalian Phenotype annotations of single-gene genotypes

stretched musculomembranous organ that serves to collect and store urine excreted by the kidneys

Genes whose perturbation gives this phenotype (25):
- Actg2 (actin, gamma 2, smooth muscle, enteric): Actg2<em1Yiwan>/Actg2<+> PMID:36264152
- Aga (aspartylglucosaminidase): Aga<tm1Vk>/Aga<tm1Vk> PMID:8946839
- Ar (androgen receptor): Ar<tm4(AR)Dmr>/Y PMID:16981011
- Cacna2d1 (calcium channel, voltage-dependent, alpha2/delta subunit 1): Cacna2d1<tm1Aschw>/Cacna2d1<tm1Aschw> PMID:19429829
- Chrm3 (cholinergic receptor, muscarinic 3, cardiac): Chrm3<tm1Mmt>/Chrm3<tm1Mmt> PMID:10944224
- Chrna3 (cholinergic receptor, nicotinic, alpha polypeptide 3): Chrna3<tm1Bay>/Chrna3<tm1Bay> PMID:10318955
- Dhcr7 (7-dehydrocholesterol reductase): Dhcr7<tm1Fdp>/Dhcr7<tm1Fdp> PMID:11230174; Dhcr7<tm1Gst>/Dhcr7<tm1Gst> PMID:11560960
- Dis3l2 (DIS3 like 3'-5' exoribonuclease 2): Dis3l2<em1Jtm>/Dis3l2<em1Jtm> PMID:29950491; Dis3l2<em3Jtm>/Dis3l2<em3Jtm> PMID:29950491
- Dmtf1 (cyclin D binding myb like transcription factor 1): Dmtf1<tm1Cjs>/Dmtf1<tm1Cjs> PMID:10898794
- Elp1 (elongator complex protein 1): Elp1<tm1.2Id>/Elp1<tm1.2Id> PMID:22922231; Elp1<tm1.1Id>/Elp1<tm1.2Id> PMID:22922231
- Gstk1 (glutathione S-transferase kappa 1): Gstk1<tm1Pgb>/Gstk1<tm1Pgb> PMID:21826057
- Hpse2 (heparanase 2): Hpse2<Gt(OST411605)Lex>/Hpse2<Gt(OST411605)Lex> PMID:25510506
- Htr3a (5-hydroxytryptamine (serotonin) receptor 3A): Htr3a<tm1Ckn>/Htr3a<tm1Ckn> PMID:15201326
- Ids (iduronate 2-sulfatase): Ids<tm1Muen>/Y PMID:17876721
- Mcoln1 (mucolipin 1): Mcoln1<tm1Sasl>/Mcoln1<tm1Sasl> PMID:17924347
- Mirc33: Mirc33<tm1.1Wtsi>/Mirc33<tm1.1Wtsi> PMID:30346946
- Myh11 (myosin, heavy polypeptide 11, smooth muscle): Myh11<tm1Bdr>/Myh11<tm1Bdr> PMID:10854329; Myh11<tm2Peri>/Myh11<tm2Peri> PMID:19011095
- Myl9 (myosin, light polypeptide 9, regulatory): Myl9<tm1.1Mzhu>/Myl9<tm1.1Mzhu> PMID:33424621
- Myocd (myocardin): Myocd<em1Blk>/Myocd<tm1.1Msp> PMID:31513549
- Neu1 (neuraminidase 1): Neu1<tm1Adz>/Neu1<tm1Adz> PMID:12023988
- Nmnat2 (nicotinamide nucleotide adenylyltransferase 2): Nmnat2<Gt(EUCE0262a08)Hmgu>/Nmnat2<Gt(EUCE0262a08)Hmgu> PMID:23082226; Nmnat2<Tn(sb-Tyr)2172.P9KK4BOve>/Nmnat2<Tn(sb-Tyr)2172.P9KK4BOve> PMID:23082226
- Pst: Pst/Pst<+>
- Sgsh (N-sulfoglucosamine sulfohydrolase (sulfamidase)): Sgsh<mps3a>/Sgsh<mps3a> PMID:10561464
- Trp63 (transformation related protein 63): Trp63<tm2Brd>/Trp63<tm2Brd> PMID:17079275
- Uox (urate oxidase): Uox<tm1Bay>/Uox<tm1Bay> PMID:11316859

Identifier: MP:0000539
Synonyms: dilated urinary bladder; megabladder; megacystis; megalocystis; urinary bladder dilation; urinary bladder distension
Parent terms: is a abnormal urinary bladder morphology
